# cell type benign neoplasm

Organism: Homo sapiens
Source: Harmonizome dataset DISEASES Text-mining Gene-Disease Association Evidence Scores
Set type: disease
Association: gene-disease associations from automated text-mining of biomedical literature
Measurement: association by text-mining

A benign neoplasm that is classified by the type of cell or tissue from which it is derived. (Human Disease Ontology, DOID_0060084)

Genes (1646):
POMC, PRL, PTH, TP53, SST, MEN1, HRAS, KRAS, INS, CALB2, FH, TRH, NRAS, MSLN, REN, PCNA, IGF1, APC, GHRH, CD34, MLH1, CHGA, GNRH1, AIP, GNAS,
PTGS2, RET, KRT7, SSTR5, HMGA2, CCND1, CDKN2A, MUC2, PLAG1, KRT5, VHL, CRH, CYP11B2, MUTYH, KCNJ5, SYP, SSTR2, SDHB, LGALS3, CDH1, TSC2, ENO2, MSH2, MUC6, PRKAR1A,
WT1, CTNNB1, KRT20, MUC5B, HBA1, GCG, SDHD, MKI67, HBA2, PGR, F8, PAX8, ESR1, PTGER4, COL4A6, TG, TSPY1, TSHB, IGF2, APOLD1, TSPY3, TSPY10, MIB1, GAST, SMUG1,
CDC73, CALCA, MLANA, SSTR1, ODC1, SLC2A1, TSHR, MTOR, VEGFA, NKX2-1, PTEN, SDHC, SMAD4, CLEC2A, CALD1, CDX2, CDKN1B, EGFR, NR5A1, GSTA4, GSTA1, MUC1, GH1, MDM2, GSTA2,
PDPN, CD44, GSTA3, SRY, KRT19, AKT1, AFP, FGF2, SSTR3, CDK4, TGFB1, HNF1A, MSH6, KRT14, ALPG, ALPP, FHIT, ALPL, PPY, IVL, LGR5, GFAP, NF1, CYP11B1, THBD,
MMP7, ERBB2, BAX, HSD3B1, DRD2, PDE11A, MED12, LYZ, KRT8, INHA, MET, FOS, RASSF1, TGFBR2, ADCY2, IAPP, CDKN1A, CASR, PTTG1, COL4A5, BIRC5, HIF1A, PMS2, CD68, GLUL,
CHGB, TAP1, CYP21A2, MGMT, CASP3, BAG1, SNED1, SSTR4, GPC3, RB1, ATP2B3, VIP, ESR2, BCL2, MMP9, AR, FN1, NGF, PPARG, CUL2, GHR, FUT4, HAS1, SFRP2, ELOC,
G6PC1, CD86, NIT1, SPP1, PLAGL2, GHRHR, TSC1, TERT, MMP2, TFF3, FOXM1, HNF4A, SFRP1, ATP1A4, IGFBP3, ELOB, NR0B1, TYMS, PIK3CA, HIGD1B, PKM, NF2, SDHA, NCAM1, SULT2A1,
NPY, LPP, NOTCH1, B3GAT1, TRHR, PROX1, NR3C2, KIT, GHSR, GART, PGLS, ADM, FLT4, DNMT3B, JUN, CYP1A1, OGG1, STAT3, TNC, SRC, DNTT, ACTB, PLA2G2A, WIF1, ZHX2,
CITED1, REEP5, GSTP1, PDE8B, GAL, HMGA1, GIP, SDHAF2, AMACR, PTPRN, TPO, ACTG1, RPS15, PTHLH, FLT1, FGF1, TSPYL2, FLCN, INSR, GLP1R, IL6, BCL2L11, DCC, PROM1, TMEM127,
CACNA1D, PRKACA, CEACAM1, NR3C1, KDR, TFF1, KITLG, LEP, BCL2L1, RWDD3, CGB5, CLDN4, SCGN, ABCC8, EPHB2, BAG2, BMPR1A, ALB, GGT1, IRF6, PTCH1, FSCN1, GHRL, LGALS1, CYP2B6,
NDRG4, IL6ST, ITGA2, KRT18, CGB3, GAPDH, CGB8, ZFY, KLK3, PGK1, LCK, HPGD, CDH2, PDGFRA, SCG5, MC2R, MTHFR, AHR, FABP1, HSD3B2, THRB, TICAM2, VDR, CGB7, DLK1,
MYC, NFIB, CPE, GATA6, GNRHR, GCK, VWF, TNS1, LYVE1, PYGM, PLAU, BMP3, FGFR4, POLE, DDIT3, NPS, RPS6KB1, CALM1, DAPK1, RNASEH2A, LTF, GGT2P, ACP3, MIR21, CD4,
IFNA2, LHCGR, CALM3, CALM2, GIPR, ZNF135, IGF1R, MMP1, SLC2A2, CCNB1, POU1F1, CA9, GLA, CHCHD7, STK11, IDH2, TIMP1, MSH3, CLDN7, TBX19, TNFSF10, TIMP2, TNF, MCM2, BAP1,
ACVRL1, CDKN2C, ZFTA, NFE2L1, DNAH8, PAX2, MTAP, IDH1, HGF, ATP1A1, PRCC, PTPN3, SMAD2, PTER, PRKCA, SOD2, CEMIP, SCG3, ARPP21, IFNA1, NR4A2, SCG2, CDKN2B, PDCD4, AVP,
RASA1, RBMY1J, RBMY1F, CDK2, CREB1, PDGFB, CAT, GJA1, POU5F1, TIMP3, LEPR, PLAGL1, CYP1A2, SLC5A5, AXIN2, ASCL2, TYMP, FGFR1, ADCYAP1, LIFR, FASLG, RICTOR, GRP, KLF10, CBX7,
GP5, MCM7, CTSB, GLB1, DHFR, VEGFC, H3-7, GAD2, CLDN1, TTR, FGD1, RASSF2, HLTF, STAR, CEACAM6, POLD1, FST, H3-3B, H3-3A, NTS, KRT1, GSTM1, CTSE, PIP, TCEA1,
BSG, FSCN3, NPTX1, GPX2, EPHX1, FGFR2, CSH1, NEUROD1, G6PD, PIDD1, MYCL, FTL, FTH1, IGFBP6, MIR31, TFE3, SLC26A4, TPRG1, OR2B3, CXCL12, SLC16A1, PCP4, IL1B, EDNRA, FSCN2,
CSH2, TP63, NES, NPPA, DNMT1, ENG, SPTA1, RUNX3, CCND2, PTGS1, MRPS2, HIC1, CRABP1, MECOM, EDN1, BRCA1, NMU, LHFPL6, ZNF331, MNX1, CCK, NEIL2, SRCIN1, SMAD3, PTPRC,
PITX1, MFSD1, PKLR, SFTPC, CALCB, TFF2, NAPSA, CYS1, REG4, THADA, TMEFF2, RAP1A, PDX1, THBS1, CRP, FSHB, MFGE8, CDKN1C, CSN1S1, GOT2, CRABP2, CYP17A1, HSD11B2, PMS1, CASP8,
SOX9, CTSD, VCAN, C1QBP, ATP12A, S100A1, ATP4A, PROP1, FSHR, ECM2, SKP2, AXIN1, BMP4, EPCAM, PPARA, PLG, IL2, TGFB3, PRLR, UGT1A6, SLC26A3, CGA, ALOX5, PDGFRB, TWIST1,
DEFA1B, DEFA1, KLF5, RASSF5, S100A6, GP6, STC1, HPGDS, CYP2A6, KCNJ11, CCL2, ANO1, NR2F2, ADA, IGF2R, MMP11, ZNF583, TYR, S100A9, SDC1, TM7SF2, SHH, RAB2A, MUC4, MTR,
MRTFB, TH, GSTM2, PRKAR2B, PAM16, SEPTIN9, LORICRIN, FOSL1, ATM, GATA4, NRP1, DLL1, AQP1, SHBG, RPL10A, ANGPT1, OR6X1, FFAR1, PRLHR, MAML2, GRIP2, VIRMA, LATS1, MB, DIS3,
IL1A, SKP1, PGRMC1, NCOR1, SMAD7, TIE1, NAGA, PTPN11, MAPK3, CDH13, BTC, S100A11, LCMT2, MUC17, RAB3B, WNT10A, SCGB1A1, CNRIP1, FASN, ACE, GSTT4, SRMS, GSTT1, PENK, CPB1,
ACVR1B, CNMD, CDX1, FAM9A, CAMK2B, RHEB, PPARD, PER1, NGFR, CD24, ANXA10, IGFBP1, AMN, CHST14, BUB1, ANXA1, FABP6, VIM, DEFA5, PRLH, TF, MYOD1, FBXW7, MMUT, HSPA4,
DEFA6, MRPS31, RAC1, BOLA2, BOLA2B, DCLK1, UBA52, SOX17, MRGBP, GNA11, OSMR, CYP1B1, GPX1, PNMT, DIDO1, TFPI2, NR4A1, TXNRD2, EIF2AK3, SMO, MDK, FOXP3, OXTR, ESRP1, FOXO1,
S100A4, EFEMP1, CAV1, SFTPB, AURKA, BMP2, PLIN2, TCFL5, SRR, PPIG, IFNA21, LOX, EXOSC10, BMPR2, RAB30, RXRA, BMP6, ANGPT2, ETS1, ETV4, EIF4EBP1, ADAT2, RFC2, CRTC1, HDAC1,
ICAM1, GNA15, PLA2G1B, MMP14, RAC3, CREM, PYGL, NANOG, SRL, ATXN7L1, CBLN3, NFIC, BMP1, GJA4, CYP2E1, NFIX, GJB2, ABCB1, PHB1, SLC6A7, SPARC, POLA2, RBX1, GNAI2, PCSK1,
IFNA17, SFRP4, SCRT1, SULT2B1, PLAT, LTBP1, HADH, CAMK2D, FZD1, RBM39, EFNA1, LRRN4, SDC2, MON1A, TLE2, CASP9, MUC16, TRIM2, AKT2, PAK1, PTPN21, B3GNT4, IFNA16, SERPINA1, CLDN18,
MAL2, HSD11B1, XIAP, DPF1, CD79A, CYLD, SFRP5, CDK1, EPOR, RAB5IF, DUOX2, CAMK1, AXL, TSPAN31, EBAG9, ZAR1, CRHR1, PDYN, DPP4, CEACAM7, GSK3B, SERPINB1, PYGB, IRS2, CYB5A,
KLF4, OLFM4, HK1, ADHFE1, KRT13, G6PC2, STT3A, HSD17B1P1, TARS1, LYPD1, MYB, PSMD10, ACVR2A, PRKDC, CUL4A, PHACTR3, FUS, HDAC2, NTSR1, LGALS7B, EPB41, EFR3A, TAC1, KLK1, EZH2,
COL4A2, MPIG6B, EEF1A1, S100A8, MITF, IGFBP2, FURIN, BEND4, GLI1, RPL18A, EML2, LHB, OTOA, PCSK2, GPX4, F2, ATG7, GRIK4, F3, RPA1, FEZ1, NME1-NME2, SLC5A8, KCNJ3, CCNB2,
S100P, KRT4, CCDC6, CYP26A1, CA7, KLF11, TSPO, PAX4, NSF, HSPD1, CA12, UGT1A5, NRCAM, SOX2, HOMER2, FAXDC2, MMP3, UGT1A10, DEFA4, UGT1A4, GPX5, UGT2B7, NAT2, A4GNT, NUDT1,
KCNIP4, ESPL1, CCND3, HEPHL1, CDSN, HMX1, EPS8, USP13, GPX3, CXCL8, ERCC1, CACNA1G, COMT, DECR1, COX6C, F10, ATP2A3, TFPI, FOXL2, RERG, MAPK14, CXXC4, WIPF2, BYSL, H2AX,
PPT1, GJB5, FOLR1, CDY1B, WNT3A, RPSA, OTUD1, CSPG4, PRRC2A, UGT1A1, CPZ, UGT1A9, SPHK1, ZNF419, CALB1, FBN2, ENPP7, CPXCR1, FGF7, NTHL1, PDGFA, HPSE, TMSB15A, ELF2, PTPRJ,
ERBB3, NFIA, FGFR3, PCDHG@, ELAVL1, EGR1, FKBP1A, NFE2L2, PTGES, RASAL1, RAB3A, THBS2, MIR210, CHST3, MUC3A, B2M, IRS1, RSRP1, ADGRV1, GDF15, SI, RTP2, BGLAP, LGALS7, SYT4,
RAD51B, FGF6, SEM1, SNX19, FLNA, SAC3D1, KL, SDR9C7, ACKR5, SLC30A10, CKS2, FCAR, TEX30, PTGER3, LEF1, SMARCB1, FASTK, SELENOS, TBP, ST6GALNAC5, SCGB3A1, PCIF1, PLAAT4, AGL, WNT6,
GSN, CYTL1, DAP, AP2A1, TYRO3, ZFP37, RARB, DBT, BRCA2, JADE1, DAB2, FLAD1, MMP23B, DLEC1, CARS1, UBE2D2, SLC30A8, FRZB, FRS2, FOSB, DBH, MGAM, VSIG1, NME2, HEPACAM2,
MIR137, SNAP23, CP, MIR197, EIF3A, SERPINB5, MRPL48, AKR7A2, VWA2, GREM1, HS3ST3A1, ZNF773, PGF, P2RX2, ATP5F1E, PXN, HEPN1, TRPC6, HLA-DMA, WNT5B, CA2, FOXI2, FAM163A, IKBKG, UCN3,
PTPRD, EFNB2, HBEGF, FZD6, SPINK1, PRRC2C, VILL, CA3, NEIL3, PTPRR, RAP1B, MIR214, SIRT1, RGS7, CPD, DERL1, CXCL1, CHRND, NDRG2, PRKN, GAS6, RNF34, COL7A1, DUOX1, PARP1,
EWSR1, PRSS21, MIR93, DUSP9, CPA6, GPANK1, ICA1, XRCC1, SSR2, CDKN2D, UGT1A7, AGTR1, PKD1P6, DVL1, KRT85, COL18A1, RPS4Y1, REM2, TELO2, EGR3, BUB1B, NR1I3, ARMC10, MALL, SGK1,
RTL8C, CCN4, C19orf48P, CSN2, NEUROG1, FCGBP, NOXO1, MYO7B, DDA1, CTBP1, MAST4, PRDX5, INHBB, LUM, PHYHIPL, PYGO2, ANXA5, ASCC3, MACROD1, LAMB2, CIB1, CSE1L, INHBA, GUSB, CYP19A1,
MAPK8, UCP2, MEX3C, TLR4, SYNGR2, SULT1A1, CD55, RARRES1, ADH1A, CSF1R, CDC42, RAP1GAP, FUT8, JAML, CHRNG, ESM1, CCKBR, KLK7, MGAT5, ZGLP1, XRCC6, XPA, KLK6, LRATD1, SDF4,
HGFAC, NOX1, NDUFA8, SYN1, IL36A, PTPN12, CDH20, ID1, GLMN, KPNA6, MCC, JUND, DKK2, EIF4A2, PTN, NRARP, GATA2, PIAS1, GCM2, CBLN4, POR, MAPK8IP1, GALR1, AREG, CFH,
RBFOX3, OLIG2, ARID1A, KRT10, DPYSL3, TAB1, RND3, RAET1E, CTNND1, SGCA, ACP2, FABP7, EMCN, EGLN1, RPS6, RCC1, JMJD6, PKD1, ZNF80, MSL2, GPNMB, MAP2, HILPDA, FBXO42, FGF19,
NEFL, FYRD1, ANXA2, P4HA1, CABIN1, HPD, DGKI, PIK3R3, YARS1, CD9, ELOA, WWTR1, EIF3M, HIRA, DSCAM, APPL1, TBXT, HOXB13, SEC13, CAMTA1, ERCC6L, RCBTB2, PPP2R3A, CHRNB1, AURKAIP1,
ANOS1, CADM4, PRIMA1, COL2A1, HMX2, RAPSN, MID1, DLEU1, FUCA1, ATP5MC3, EGLN3, CLIC2, EPO, ATP5MC1, FANCL, PIK3CG, VEZF1, TESC, PTCH2, SALL4, COL4A4, HGS, CDC34, MAP1LC3C, CHRNA1,
BNIP1, DPH2, ATP5MC2, OR5K1, SETD1A, SPEN, IRAK2, CDC5L, ADGRA2, ACHE, MANBA, BCHE, COL4A3, TUSC3, RBM15, AMOT, RAPH1, MLST8, UPF1, CLDN11, PKHD1, IL1R1, MSX2, HOXD9, RPS6KB2,
DCXR, RAB23, COCH, LDHA, CNTN1, EMILIN2, TFEB, BMP5, AJAP1, FLI1, ANKK1, AURKB, SERPINB2, OR10R2, SLC25A16, DOCK4, ERH, CHURC1, DYRK1A, GLI2, FUCA2, ZFP36, NPY5R, FOXF1, PEX2,
JAG1, DCD, NAB2, EDIL3, ANLN, BRDT, SIAE, CHML, DOK7, TNFRSF10D, NPFF, PLS1, FTCD, CFLAR, EXO1, CRIPTO, BLOC1S4, PAPOLG, PAK4, SLC23A1, DYNLRB1, JCAD, BMP8B, HEY1, ACOT1,
ELP1, ITGA5, TNFRSF10C, PAPPA, ASL, UNC45A, GRIA1, EPHB1, DTX1, KRT15, SPTLC2, SV2A, EGLN2, TNKS2, USF2, TRPM3, GPS1, SOX8, NEU3, UNK, CSTA, PGM1, KRIT1, VEGFD, GBE1,
SYNE1, NECTIN1, PAAF1, FAM131B, FOXC2, FXR2, COL14A1, RPS6KA1, SCGB2A2, NIPBL, EFNA3, DCX, MMD, C1orf174, EBF1, CDY1, MRI1, RNF175, BPIFA1, FNDC3A, FIGNL1, DNM2, CLTC, ANGPT4, UCP1,
SHB, UROS, GPD2, ZMYND10, CAMK2A, KIF3C, ACTA1, CMC1, HMOX2, PFAS, SAG, VGF, NKX2-2, CCN2, KIAA1549, SYT7, VCY, VCY1B, RPS21, VAMP2, GGCT, MOCS2, MIRLET7D, EPHB4, RELN,
KCNJ15, INSM1, KIF1C, LDB2, ITM2B, REG3A, KIF21B, POU5F1B, SPTLC1, BANF1, BCS1L, CHEK2, GATA5, KMO, MAP2K1, PRKY, PRM1, DMRT1, ASPG, PTPRF, OPN3, NELL2, AHNAK, ACO2, CERT1,
SORD, HRC, CUL1, DAZ1, HTRA1, C8G, IFITM1, COL4A1, SSB, PMEL, MSRB3, ZBTB7A, GRIN1, GMFB, PROM2, DAZ2, VGLL3, ENO3, GTF2B, HES4, VCX3B, DEFB105B, BRD4, CA10, CCL22,
EZR, ZG16B, CRK, VCX3A, MYO5A, SYT1, ACAA1, KCNC2, MYOG, PRKACB, CMA1, P2RX1, NOXA1, CFD, MAGEA4, UTY, HOPX, GOLGA3, EN2, JAZF1, CXCL2, CLEC1B, DAXX, RARS1, CDY2A,
CLDN2, EPHA7, ALK, USP9Y, FRY, ADAR, RBMY1A1, ROBO1, PAGE4, CXCR4, ISOC1, SUZ12, STRBP, TIA1, YAP1, KCNA2, NCOA1, NADK, GPR15, NIN, ELL, EHMT1, GAS1, CTSK, EP300,
ABI2, FXYD1, NOD1, IL17B, PPP3R1, PPP1CC, FKBP11, ARNT, SRF, LALBA, GRK5, GNRHR2, CEL, QKI, WNT4, SLC17A6, CD163, S100B, MED19, CSF2, TFAP2C, SLC46A1, AGA, CXCL3, UPK3B,
SIK3, KRTAP11-1, ST7, CLEC4C, KDM6A, KLK8, NAT10, RYK, FLG, COBLL1, SNX25, FBLN1, YWHAG, PCSK1N, MAP4, DYRK2, DEFB129, SLC7A14, PCBP1, FZD2, MBP, CRYAB, NOTCH4, FGF10, FMOD,
MAGEA1, ALAS1, KAZALD1, EMP3, MPZL1, DEFB106B, PIN4, LSS, KLHL27, CDH16, HS3ST1, STK10, PIK3C2A, GJB4, SRD5A2, NFYA, HTR2C, PPP1CA, SYT3, MAGEA10, CLTRN, IL17RC, NEU2, AMY2A, AP1S2,
SPPL2B, LIMS2, SLC28A2, GLS2, IL4I1, VBP1, HAS2, YJU2B, ITCH, RBP2, HTR1E, PTH1R, PSPH, PPP2CA, DIABLO, IGSF6, ITGA1, AK7, GABRP, PUM1, CDK19, TUSC2, KDM5C, EEF1A2, TXLNG,
NACA3P, RASGRF1, MARS1, FRK, SHD, DPT, LIMS3, OCM2, SDC4, NCR2, FABP9, B4GALT1, GZMB, SPAG9, CPM, NXF5, CITED2, MMP10, SLC10A2, GSS, OCM, KAT5, SLC7A8, SIRPA, ACOT13,
P2RY2, CDH4, CST4, SEMA4A, MCOLN1, KLRK1, MAPK12, VANGL1, RPS6KA5, FOLR3, PSMC3IP, NRP2, HSPA9, DDC, AHRR, TRIP6, VSX1, GLUD1, DNER, CUX1, CDC50B, EPRS1, SOX18, CD2, HDAC7,
WASF3, PDE3B, PSMC6, GDF11, GET3, MRS2, CELA1, SOX6, PRSS8, SV2C, BRAF, HMGN2, CLNS1A, MAF, MRPL19, LARS1, FBXO17, ALG1, ITSN2, ERN1, KIF5C, PGPEP1, LSR, AGO2, SETD2,
TET3, LMNB1, PSMB6, CCL11, CELA3B, DFFB, LBR, IGHV3-30, TMEM131, ARSH, FGF23, ATP2B2, TNFRSF10B, CYSLTR1, DNAAF11, SFTPD, MYH11, NMNAT2, PCDH1, YWHAB, EIF2B5, PEX3, SP7, EFNA4, KEAP1,
RPL32, HELZ, PRPF19, RORA, TAF1, ZYX, SIGLEC10, GJD2, NGB, PTBP1, SPRED1, PODXL, CLIC4, AMD1, PANX1, PLAAT3, AMER1, TAF1L, DPM1, EIF2B1, RLBP1
